Gene list: PMC10031257__F3
Species: Homo sapiens
Database: Harmonizome dataset PFOCR Pathway Figure Associations 2024
Description: Focal adhesion proteins in skeleton and diseases (Pathway Figure Optical Character Recognition, )
Study: PMC10031257
Link: https://pfocr.wikipathways.org/figures/PMC10031257__F3.html
Set type: pathway
Association: protein-pathway associations extracted from figures in published literature
Measurement: association by literature curation

Genes (8):
VTN, RUNX2, MMP10, STAT3, SOX9, MMP1, SRC, ADAMTS5
